Organism: Homo sapiens
Source: DSigDB
Evidence: approved drug, ChEMBL activity

Targets (2):
- AVPR2 (arginine vasopressin receptor 2)
- KDR (kinase insert domain receptor)

Compound: itraconazole
